RAB36
Homo sapiens, miEAA, miRTarBase mature

microRNAs (51):
hsa-miR-1273h-5p hsa-miR-149-3p hsa-miR-1827 hsa-miR-26b-5p hsa-miR-28-5p hsa-miR-30b-3p hsa-miR-30c-1-3p hsa-miR-30c-2-3p hsa-miR-3179 hsa-miR-3192-5p hsa-miR-3202 hsa-miR-3622b-5p hsa-miR-3689a-3p hsa-miR-3689b-3p hsa-miR-3689c hsa-miR-3929 hsa-miR-4271 hsa-miR-4478 hsa-miR-4649-3p hsa-miR-4714-3p hsa-miR-4722-5p hsa-miR-4725-3p hsa-miR-4728-5p hsa-miR-4768-3p hsa-miR-484
hsa-miR-485-5p hsa-miR-490-3p hsa-miR-5197-5p hsa-miR-5690 hsa-miR-6125 hsa-miR-665 hsa-miR-676-5p hsa-miR-6779-5p hsa-miR-6780a-5p hsa-miR-6780b-5p hsa-miR-6783-5p hsa-miR-6785-5p hsa-miR-6788-5p hsa-miR-6799-5p hsa-miR-6808-5p hsa-miR-6883-5p hsa-miR-6884-5p hsa-miR-6893-5p hsa-miR-7106-5p hsa-miR-7160-5p hsa-miR-7851-3p hsa-miR-7977 hsa-miR-887-5p hsa-miR-890 hsa-miR-92a-3p
hsa-miR-940
